GO term: sulfite transmembrane transporter activity
Species: Aspergillus nidulans FGSC A4
Database: Gene Ontology annotations
Description: Enables the transfer of sulfite ions from one side of a membrane to the other.
Identifier: GO:0000319
Synonyms: sulphite transporter activity
Parent terms: is a sulfur compound transmembrane transporter activity
Aspect: molecular function
Evidence codes: IBA biological aspect of ancestor

Genes annotated directly (2):
- ANIA_09133 (TDT family transporter): enables, IBA
- ANIA_11016 (putative malic acid transport protein): enables, IBA
